Organism: Saccharomyces cerevisiae
Source: YeastEnrichr library GO Biological Process 2018
Set type: genes annotated to a Gene Ontology biological process

Genes (127):
- RPL11A (60S ribosomal protein uL5 RPL11A)
- PPE1 (phosphoprotein phosphatase methylesterase 1)
- SME1 (mRNA splicing protein SME1)
- MRPL22 (mitochondrial 54S ribosomal protein uL22m MRPL22)
- RIA1 (GTPase RIA1)
- RPL24B (60S ribosomal protein eL24 RPL24B)
- SRO9 (Sro9p)
- RPS27B (40S ribosomal protein eS27 RPS27B)
- PRP8 (U4/U6-U5 snRNP complex subunit PRP8)
- MRP20 (mitochondrial 54S ribosomal protein uL23m MRP20)
- MRD1 (RNA-binding ribosome biosynthesis protein MRD1)
- MAK21 (RNA-binding ribosome biosynthesis protein MAK21)
- RPS16B (40S ribosomal protein uS9 RPS16B)
- RPL40A (ubiquitin-60S ribosomal protein eL40 RPL40A fusion protein)
- RPL14A (60S ribosomal protein eL14 RPL14A)
- SSA1 (Hsp70 family ATPase SSA1)
- RPL38 (60S ribosomal protein eL38 RPL38)
- RPS16A (40S ribosomal protein uS9 RPS16A)
- GIR2 (Gir2p)
- EFB1 (translation elongation factor 1 subunit beta)
- ISM1 (isoleucine--tRNA ligase ISM1)
- RPS21A (40S ribosomal protein eS21 RPS21A)
- LSG1 (ribosome biogenesis GTPase LSG1)
- CDC73 (Cdc73p)
- THO2 (Tho2p)
- RPL6A (60S ribosomal protein eL6 RPL6A)
- MRPL33 (mitochondrial 54S ribosomal protein uL30m MRPL33)
- SSB2 (Hsp70 family ATPase SSB2)
- LUC7 (Luc7p)
- THO1 (Tho1p)
- SQT1 (Sqt1p)
- DHH1 (DExD/H-box ATP-dependent RNA helicase DHH1)
- MRPL8 (mitochondrial 54S ribosomal protein bL17m MRPL8)
- MST1 (threonine--tRNA ligase MST1)
- RPS28A (40S ribosomal protein eS28 RPS28A)
- MRP10 (mitochondrial 37S ribosomal protein mS37 MRP10)
- MRPL25 (mitochondrial 54S ribosomal protein mL59 MRPL25)
- REA1 (AAA family ATPase midasin)
- RPG1 (translation initiation factor eIF3 core subunit a)
- RPS13 (40S ribosomal protein uS15 RPS13)
- BUD27 (prefoldin-like protein)
- MRT4 (ribosome assembly factor MRT4)
- SLU7 (mRNA splicing protein SLU7)
- RPL6B (60S ribosomal protein eL6 RPL6B)
- MRP21 (mitochondrial 37S ribosomal protein bS21m MRP21)
- CEF1 (Cef1p)
- MTF2 (Mtf2p)
- RPS14A (40S ribosomal protein uS11 RPS14A)
- MRPL32 (mitochondrial 54S ribosomal protein bL32m MRPL32)
- RPL40B (ubiquitin-60S ribosomal protein eL40 RPL40B fusion protein)
- PLM2 (Plm2p)
- DBP10 (ATP-dependent RNA helicase DBP10)
- TMA22 (Tma22p)
- SAD1 (mRNA splicing protein SAD1)
- NAM8 (Nam8p)
- PET112 (glutamyl-tRNA(Gln) amidotransferase subunit PET112)
- MRPL36 (mitochondrial 54S ribosomal protein bL31m MRPL36)
- RPS26B (40S ribosomal protein eS26 RPS26B)
- TRM7 (tRNA methyltransferase TRM7)
- PET123 (mitochondrial 37S ribosomal protein mS26 PET123)
- MRPL20 (mitochondrial 54S ribosomal protein mL58 MRPL20)
- RTF1 (RNA polymerase-associated protein)
- SSB1 (Hsp70 family ATPase SSB1)
- BRR2 (ATP-dependent RNA helicase BRR2)
- RPS12 (40S ribosomal protein eS12 RPS12)
- MRPS17 (mitochondrial 37S ribosomal protein uS17m MRPS17)
- RPL11B (60S ribosomal protein uL5 RPL11B)
- RPL26B (60S ribosomal protein uL24 RPL26B)
- MRPL28 (mitochondrial 54S ribosomal protein mL40 MRPL28)
- MRPL7 (mitochondrial 54S ribosomal protein uL5m MRPL7)
- NOP2 (rRNA (cytosine-C5-)-methyltransferase NOP2)
- MRPL6 (mitochondrial 54S ribosomal protein uL6m MRPL6)
- MRPS8 (mitochondrial 37S ribosomal protein uS8m MRPS8)
- MRPL4 (mitochondrial 54S ribosomal protein uL29m MRPL4)
- RPS17A (40S ribosomal protein eS17 RPS17A)
- SCD6 (Scd6p)
- PRP2 (DEAH-box RNA-dependent ATPase PRP2)
- CDC40 (Cdc40p)
- MRPL38 (mitochondrial 54S ribosomal protein uL14m MRPL38)
- RPL12B (60S ribosomal protein uL11 RPL12B)
- SNU114 (U5 snRNP GTPase SNU114)
- PRP11 (spliceosome assembly protein PRP11)
- CAM1 (translation elongation factor EF1B gamma)
- MRPL9 (mitochondrial 54S ribosomal protein uL3m MRPL9)
- RPS15 (40S ribosomal protein uS19 RPS15)
- MRPL37 (mitochondrial 54S ribosomal protein mL54 MRPL37)
- IPI3 (chromatin-binding/pre-rRNA-processing protein IPI3)
- RSE1 (U2 snRNP complex subunit RSE1)
- SYF1 (mRNA splicing protein SYF1)
- RPF1 (rRNA-binding ribosome biosynthesis protein RPF1)
- TIF11 (translation initiation complex factor eIF1A)
- RPP0 (60S ribosomal protein uL10 RPP0)
- TIF35 (translation initiation factor eIF3 core subunit g)
- MRPS16 (mitochondrial 37S ribosomal protein bS16m MRPS16)
- RPL24A (60S ribosomal protein eL24 RPL24A)
- RPL41A (60S ribosomal protein eL41 RPL41A)
- RPS17B (40S ribosomal protein eS17 RPS17B)
- RPS28B (40S ribosomal protein eS28 RPS28B)
- RPS14B (40S ribosomal protein uS11 RPS14B)
- MRPL27 (mitochondrial 54S ribosomal protein mL41 MRPL27)
- RPS27A (40S ribosomal protein eS27 RPS27A)
- MRPL3 (mitochondrial 54S ribosomal protein mL44 MRPL3)
- YVH1 (tyrosine protein phosphatase YVH1)
- RSM7 (mitochondrial 37S ribosomal protein uS7m RSM7)
- HPM1 (protein-histidine N-methyltransferase)
- MRPL24 (mitochondrial 54S ribosomal protein bL28m MRPL24)
- MRPL31 (mitochondrial 54S ribosomal protein mL60 MRPL31)
- HEF3 (translation elongation factor EF-3)
- MRPS12 (mitochondrial 37S ribosomal protein uS12m MRPS12)
- MRPS9 (mitochondrial 37S ribosomal protein uS9m MRPS9)
- RPL41B (60S ribosomal protein eL41 RPL41B)
- BRR1 (Brr1p)
- RPL39 (60S ribosomal protein eL39 RPL39)
- PRP5 (DEAD-box RNA helicase PRP5)
- RPS31 (ubiquitin-40S ribosomal protein eS31 RPS31 fusion protein)
- MRPS18 (mitochondrial 37S ribosomal protein uS11m MRPS18)
- IPI1 (Ipi1p)
- RPS21B (40S ribosomal protein eS21 RPS21B)
- RPL26A (60S ribosomal protein uL24 RPL26A)
- RLP24 (ATPase-activating ribosome biosynthesis protein)
- MRPL23 (mitochondrial 54S ribosomal protein uL13m MRPL23)
- RPF2 (rRNA-binding ribosome biosynthesis protein RPF2)
- MRPL39 (mitochondrial 54S ribosomal protein bL33m MRPL39)
- MRPL35 (mitochondrial 54S ribosomal protein mL38 MRPL35)
- MRPS5 (mitochondrial 37S ribosomal protein uS5m MRPS5)
- RPL12A (60S ribosomal protein uL11 RPL12A)
- TMA20 (translation machinery-associated protein 20)

Gene list: RPS0B
